Set: complement component c1 complex
Species: Homo sapiens
Database: Harmonizome dataset COMPARTMENTS Text-mining Protein Localization Evidence Scores
Description: A protein complex composed of six subunits of C1q, each formed of the three homologous polypeptide chains C1QA, C1QB, and C1QB, and tetramer of two C1QR and two C1QS polypeptide chains. (Gene Ontology, GO_0005602)
Set type: cellular component
Association: protein-cellular component associations from automated text-mining of biomedical literature
Measurement: association by text-mining

Genes (49):
- C1QA (complement C1q A chain)
- C1QC (complement C1q C chain)
- C1R (complement C1r)
- C1S (complement C1s)
- C1QB (complement C1q B chain)
- C1QBP (complement C1q binding protein)
- MBL2 (mannose binding lectin 2)
- SPOCK2 (SPARC (osteonectin), cwcv and kazal like domains proteoglycan 2)
- FCN1 (ficolin 1)
- CALR (calreticulin)
- MASP2 (MBL associated serine protease 2)
- MASP1 (MBL associated serine protease 1)
- CBLN1 (cerebellin 1 precursor)
- SPOCK1 (SPARC (osteonectin), cwcv and kazal like domains proteoglycan 1)
- CD93 (CD93 molecule)
- RBM23 (RNA binding motif protein 23)
- GSTO1 (glutathione S-transferase omega 1)
- IGHV5-51 (immunoglobulin heavy variable 5-51)
- LTB (lymphotoxin beta)
- LAMP3 (lysosome associated membrane protein 3)
- PSCA (prostate stem cell antigen)
- CD209 (CD209 molecule)
- C3 (complement C3)
- HRG (histidine rich glycoprotein)
- SCARF1 (scavenger receptor class F member 1)
- DHRS2 (dehydrogenase/reductase 2)
- C4A (complement C4A (Chido/Rodgers blood group))
- TNFRSF1B (TNF receptor superfamily member 1B)
- GAS6 (growth arrest specific 6)
- CCL3 (C-C motif chemokine ligand 3)
- CRP (C-reactive protein)
- KLKB1 (kallikrein B1)
- DCN (decorin)
- SERPINC1 (serpin family C member 1)
- FCGR2B (Fc gamma receptor IIb)
- ALB (albumin)
- APCS (amyloid P component, serum)
- CFD (complement factor D)
- IL10 (interleukin 10)
- RCVRN (recoverin)
- FCGRT (Fc gamma receptor and transporter)
- PTGIR (prostaglandin I2 receptor)
- APOH (apolipoprotein H)
- FCGR2A (Fc gamma receptor IIa)
- F12 (coagulation factor XII)
- IRF7 (interferon regulatory factor 7)
- SERPINA1 (serpin family A member 1)
- IL1B (interleukin 1 beta)
- ICAM1 (intercellular adhesion molecule 1)
